Organism: Arabidopsis thaliana
Source: Gene Ontology annotations
Aspect: molecular function
Evidence codes: IBA biological aspect of ancestor; IDA direct assay

Genes annotated directly (5):
- ILL2 (IAA-leucine resistant (ILR)-like 2): enables, IDA PMID:11923288; IBA
- ILL5 (IAA-amino acid hydrolase ILR1-like 5): enables, IBA
- ILR1 (Peptidase M20/M25/M40 family protein): enables, IBA
- ILL1 (IAA-leucine resistant (ILR)-like 1): enables, IBA
- IAR3 (peptidase M20/M25/M40 family protein): enables, IDA PMID:10072397; IBA

GO term: IAA-Ala conjugate hydrolase activity
Catalysis of the reaction: indole-3-acetyl-alanine + H2O = indole-3-acetate + L-alanine.
Identifier: GO:0010179
Parent terms: is a IAA-amino acid conjugate hydrolase activity
